# ganglioside GT1b binding

Organism: Macaca mulatta
Source: Gene Ontology annotations
Aspect: molecular function
Evidence codes: IBA biological aspect of ancestor; IEA electronic annotation

Binding to ganglioside GT1b.

Genes annotated directly (2):
- PSAP (prosaposin): enables, IEA
- RTN4R (reticulon 4 receptor): enables, IEA; IBA

Identifier: GO:1905576
Parent terms: is a carboxylic acid binding; is a ganglioside binding
